hippocampus CA1
Mus musculus, Alliance of Genome Resources curated wild-type expression

Identifier: EMAPA:32768
Parent terms: part of hippocampus region
Child terms with annotated genes: CA1 pyramidal cell layer (140); CA1 stratum radiatum (12)
Aspect: anatomical structure

Genes expressed here (426):
- 2510002D24Rik: (TS28, knock-in reporter) PMID:29571919
- Aass: (TS28, RNA in situ) PMID:11163791
- Abi2 (abl interactor 2): (TS28, RNA in situ) PMID:10995551
- Ablim2 (actin-binding LIM protein 2): (TS28, RNA in situ) PMID:17194709
- Adam10: (TS28, RNA in situ) PMID:11032903
- Adam11: (TS28, RNA in situ) PMID:12088751
- Adcy1: (TS28, RNA in situ) PMID:15844169; (TS28, RNA in situ) PMID:16615126
- Adcy2: (TS28, RNA in situ) PMID:16615126
- Adcy3 (adenylate cyclase 3): (TS28, immunohistochemistry) PMID:23332756; (TS28, RNA in situ) PMID:16615126
- Adcy5: (TS28, RNA in situ) PMID:16615126
- Adcy6: (TS28, RNA in situ) PMID:16615126
- Adcy8: (TS28, RNA in situ) PMID:15844169; (TS28, RNA in situ) PMID:16615126
- Adcy9: (TS28, RNA in situ) PMID:16615126
- Adgrl1: (TS27, RNA in situ) PMID:38713721; (TS28, RNA in situ) PMID:28018171
- Adgrl2: (TS27, RNA in situ) PMID:38713721
- Adgrl3: (TS27, RNA in situ) PMID:38713721
- Adrb2: (TS28, immunohistochemistry) PMID:21224388
- Ahi1: (TS28, immunohistochemistry) PMID:18785627
- Aif1 (allograft inflammatory factor 1): (TS28, immunohistochemistry) PMID:21085684; (TS28, immunohistochemistry) PMID:28368047
- Als2: (TS28, knock-in reporter) PMID:15686953
- Amigo1: (TS28, RNA in situ) PMID:12629050
- Amigo2: (TS28, RNA in situ) PMID:31787886
- Apc2: (TS28, RNA in situ) PMID:15018807
- App: (TS28, RNA in situ) PMID:11032903
- Arc (activity regulated cytoskeletal-associated protein): (TS28, RNA in situ) PMID:25450958
- Arf1: (TS28, immunohistochemistry) PMID:38227057
- Arf2: (TS28, immunohistochemistry) PMID:38227057
- Arf3: (TS28, immunohistochemistry) PMID:38227057
- Arhgap8: (TS28, immunohistochemistry) PMID:41862576
- Arhgdia: (TS28, RNA in situ) PMID:16054116; (TS27, RNA in situ) PMID:16054116
- Arhgdig (Rho GDP dissociation inhibitor gamma): (TS27, RNA in situ) PMID:16054116; (TS28, RNA in situ) PMID:16054116
- Arhgef9 (CDC42 guanine nucleotide exchange factor 9): (TS28, RNA in situ) PMID:11168555
- Asic1: (TS28, RNA in situ) PMID:9037075
- Asic2: (TS28, RNA in situ) PMID:9037075
- Aspm: (TS28, RNA in situ) PMID:12355089
- Atg9a: (TS28, immunohistochemistry) PMID:31142229
- Atp2b1: (TS26, RNA in situ) PMID:10434059
- Atp8a1: (TS28, RNA in situ) PMID:11015572
- Atrnl1: (TS28, RNA in situ) PMID:14531729
- Atrx: (TS28, immunohistochemistry) PMID:15668733; (TS27, immunohistochemistry) PMID:15668733
- Atxn7: (TS28, immunohistochemistry) PMID:12039035
- Bace1 (beta-site APP cleaving enzyme 1): (TS28, RNA in situ) PMID:11032903
- Bcat1: (TS28, RNA in situ) PMID:17150414; (TS27, RNA in situ) PMID:17150414
- Bcl11a: (TS28, RNA in situ) PMID:15465497; (TS26, RNA in situ) PMID:15465497
- Bcl11b: (TS27, immunohistochemistry) PMID:21111240; (TS28, RNA in situ) PMID:15465497; 3 more
- Bcl6: (TS28, RNA in situ) PMID:9642131
- Bhlhe22 (basic helix-loop-helix family, member e22): (TS27, RNA in situ) PMID:12175497
- Bmi1: (TS28, RNA in situ) PMID:16786585
- Bsg: (TS28, RNA in situ) PMID:9572580; (TS28, immunohistochemistry) PMID:9572580; 1 more
- C1ql3: (TS28, RNA in situ) PMID:20525073
- Cables1: (TS28, immunohistochemistry) PMID:10896159
- Cacna1d (calcium channel, voltage-dependent, L type, alpha 1D subunit): (TS28, RT-PCR) PMID:35606145; (TS28, immunohistochemistry) PMID:21224388
- Cadm1: (TS27, RNA in situ) PMID:11711859
- Cadps: (TS28, immunohistochemistry) PMID:16506193; (TS28, RNA in situ) PMID:16506193
- Cadps2: (TS28, RNA in situ) PMID:24952961; (TS28, RNA in situ) PMID:16506193; 1 more
- Calb1: (TS27, immunohistochemistry) PMID:31712124
- Calb2: (TS28, immunohistochemistry) PMID:29161354
- Camk1 (calcium/calmodulin-dependent protein kinase I): (TS26, RNA in situ) PMID:17056143
- Camk1d: (TS26, RNA in situ) PMID:17056143
- Camk1g: (TS26, RNA in situ) PMID:17056143
- Camk2a: (TS28, RNA in situ) PMID:29786085
- Capn2 (calpain 2): (TS28, immunohistochemistry) PMID:35606145
- Cbln2: (TS28, RNA in situ) PMID:16930405
- Cbs: (TS28, immunohistochemistry) PMID:12588964
- Cbx7: (TS28, RNA in situ) PMID:16786585
- Ccdc88c: (TS28, knock-in reporter) PMID:28746879
- Cdh10: (TS28, RNA in situ) PMID:21862448
- Cdh12: (TS28, RNA in situ) PMID:20723620
- Cdk5r1 (cyclin dependent kinase 5, regulatory subunit 1): (TS26, RNA in situ) PMID:11859196
- Cdk5r2: (TS26, RNA in situ) PMID:11859196
- Celf2: (TS28, immunohistochemistry) PMID:42275152
- Cep295nl: (TS28, RNA in situ) PMID:16985004
- Chat: (TS27, immunohistochemistry) PMID:23806960
- Chd2: (TS28, RNA in situ) PMID:30277262
- Chd5: (TS26, immunohistochemistry) PMID:24120991
- Chd7: (TS28, RNA in situ) PMID:30277262
- Chd8: (TS28, RNA in situ) PMID:30277262
- Chl1: (TS28, RNA in situ) PMID:10103075
- Chmp2b: (TS28, immunohistochemistry) PMID:25698751
- Chrd: (TS28, RNA in situ) PMID:10767089
- Cip2a: (TS28, immunohistochemistry) PMID:20447748
- Cited1: (TS28, RNA in situ) PMID:17047318
- Clcn3: (TS28, RNA in situ) PMID:7665160
- Clmp: (TS28, RNA in situ) PMID:33408624
- Cln5: (TS28, immunohistochemistry) PMID:15207259
- Cln8: (TS28, RNA in situ) PMID:15826318; (TS27, RNA in situ) PMID:15826318
- Clptm1: (TS28, knock-in reporter) PMID:38942471
- Cnr1: (TS27, immunohistochemistry) PMID:23806960
- Cntn6: (TS28, RNA in situ) PMID:10717476; (TS28, RNA in situ) PMID:28018171; 1 more
- Cpeb4: (TS28, knock-in reporter) PMID:27381259
- Crbn: (TS28, immunohistochemistry) PMID:20131966
- Crh: (TS28, RNA in situ) PMID:29786085
- Cul5: (TS28, knock-in reporter) PMID:30269386; (TS27, knock-in reporter) PMID:30269386; 1 more
- Cyb5d2: (TS28, RNA in situ) PMID:19968755
- Cyfip1 (cytoplasmic FMR1 interacting protein 1): (TS28, immunohistochemistry) PMID:31853374
- Cyfip2: (TS28, immunohistochemistry) PMID:31853374
- Cyp46a1 (cytochrome P450, family 46, subfamily a, polypeptide 1): (TS28, immunohistochemistry) PMID:18241055
- Dcc: (TS26, RNA in situ) PMID:11044395
- Dclk1: (TS28, RNA in situ) PMID:33485913
- Dcp1a: (TS26, immunohistochemistry) PMID:38981622
- Dip2b: (TS28, knock-in reporter) PMID:32153366
- Disc1: (TS27, RNA in situ) PMID:14960334; (TS28, immunohistochemistry) PMID:18620078; 1 more
- Dkk3: (TS28, RNA in situ) PMID:15527894
- Dlx2: (TS27, knock-in reporter) PMID:12902388; (TS28, knock-in reporter) PMID:12902388
- Dmrt2: (TS26, RNA in situ) PMID:41630050; (TS28, RNA in situ) PMID:41630050
- Dner: (TS28, immunohistochemistry) PMID:11950833
- Dtx3l: (TS28, RNA in situ) PMID:18069692
- Efhd2 (EF hand domain containing 2): (TS28, knock-in reporter) PMID:25133820
- Efna5: (TS26, immunohistochemistry) PMID:20738842
- Elfn1: (TS28, immunohistochemistry) PMID:25047565
- Elmo1: (TS28, RNA in situ) PMID:31521773
- Elmo2 (engulfment and cell motility 2): (TS28, RNA in situ) PMID:31521773
- Elmo3: (TS28, RNA in situ) PMID:31521773
- Enah: (TS28, knock-in reporter) PMID:10069337
- Epha4: (TS27, immunohistochemistry) PMID:14516691; (TS28, immunohistochemistry) PMID:14516691
- Epha5: (TS28, knock-in reporter) PMID:19326470; (TS28, RNA in situ) PMID:9221918; 1 more
- Epop (elongin BC and polycomb repressive complex 2 associated protein): (TS28, RNA in situ) PMID:23180766
- Ercc3: (TS27, RNA in situ) PMID:7805288
- Fabp7: (TS28, immunohistochemistry) PMID:23180766
- Fam124b (family with sequence similarity 124, member B): (TS28, immunohistochemistry) PMID:23285124
- Fbl: (TS26, immunohistochemistry) PMID:38981622
- Fbxo41: (TS28, knock-in reporter) PMID:26063905
- Fez1: (TS28, immunohistochemistry) PMID:18647754
- Fkbp15: (TS28, RNA in situ) PMID:16756961
- Flrt1: (TS28, RNA in situ) PMID:38713721
- Flrt2: (TS28, RNA in situ) PMID:38713721
- Fmn2: (TS28, RNA in situ) PMID:15053972; (TS28, RNA in situ) PMID:10781961
- Fos (Fos proto-oncogene, AP-1 transcription factor subunit): (TS28, immunohistochemistry) PMID:42275152
- Foxg1: (TS28, knock-in reporter) PMID:10498272
- Foxo3: (TS28, RNA in situ) PMID:16326148
- Foxo6: (TS28, RNA in situ) PMID:12857750; (TS28, RNA in situ) PMID:16326148
- Foxp1: (TS27, immunohistochemistry) PMID:12687690; (TS28, immunohistochemistry) PMID:12687690; 3 more
- Fras1: (TS28, RNA in situ) PMID:32333816
- Frs2: (TS26, RNA in situ) PMID:15094036
- Frs3: (TS26, RNA in situ) PMID:15094036
- Fstl1: (TS28, RNA in situ) PMID:19595790; (TS27, RNA in situ) PMID:19595790
- Gad1: (TS28, RNA in situ) PMID:20723620; (TS28, RNA in situ) PMID:23180766; 6 more
- Gad2: (TS28, RNA in situ) PMID:29786085; (TS28, RNA in situ) PMID:33408624
- Gadd45b: (TS27, RNA in situ) PMID:25450958; (TS28, RNA in situ) PMID:25450958
- Gadd45g (growth arrest and DNA-damage-inducible 45 gamma): (TS28, RNA in situ) PMID:25450958
- Galnt17 (polypeptide N-acetylgalactosaminyltransferase 17): (TS28, RNA in situ) PMID:7808217
- Gfap: (TS28, immunohistochemistry) PMID:21085684; (TS28, immunohistochemistry) PMID:31142229; 7 more
- Gfra4: (TS28, RNA in situ) PMID:10958791
- Gnao1 (guanine nucleotide binding protein, alpha O): (TS28, immunohistochemistry) PMID:18729205
- Gorasp1: (TS27, immunohistochemistry) PMID:21111240
- Gpr139: (TS26, RNA in situ) PMID:16378626
- Gpr161: (TS28, immunohistochemistry) PMID:23332756
- Gpr26: (TS28, RNA in situ) PMID:17363172
- Gprin1: (TS28, immunohistochemistry) PMID:18729205; (TS28, RNA in situ) PMID:18729205
- Grm1: (TS28, immunohistochemistry) PMID:25047565
- Grm7: (TS28, immunohistochemistry) PMID:25047565
- Grn: (TS28, knock-in reporter) PMID:20737593; (TS28, immunohistochemistry) PMID:20737593
- Gzmk: (TS28, RNA in situ) PMID:10407175
- H13: (TS28, RNA in situ) PMID:12972007
- Hcn1: (TS28, immunohistochemistry) PMID:25761792
- Hcn2: (TS28, immunohistochemistry) PMID:25761792
- Hcn4: (TS28, immunohistochemistry) PMID:25761792
- Hdac1: (TS28, immunohistochemistry) PMID:18651664
- Hephl1: (TS28, immunohistochemistry) PMID:20685892
- Hip1r: (TS28, RNA in situ) PMID:24712472
- Homer1: (TS28, immunohistochemistry) PMID:32070057; (TS28, RNA in situ) PMID:32070057
- Homer2: (TS28, RNA in situ) PMID:32070057
- Homer3: (TS28, RNA in situ) PMID:32070057
- Hspa5: (TS28, immunohistochemistry) PMID:16282978
- Htr1b: (TS27, RNA in situ) PMID:16824687
- Hyls1: (TS28, RNA in situ) PMID:15843405
- Igfbpl1: (TS26, RNA in situ) PMID:17175204
- Iglon5: (TS27, RNA in situ) PMID:34599206; (TS28, RNA in situ) PMID:34599206
- Igsf9 (immunoglobulin superfamily, member 9): (TS28, immunohistochemistry) PMID:15340157; (TS28, RNA in situ) PMID:18268009
- Igsf9b: (TS28, RNA in situ) PMID:18268009
- Ikzf2 (IKAROS family zinc finger 2): (TS27, immunohistochemistry) PMID:31712124; (TS28, immunohistochemistry) PMID:31712124; 1 more
- Il17b: (TS28, RNA in situ) PMID:11738356
- Il1rapl2: (TS28, RNA in situ) PMID:11587848
- Ina (internexin neuronal intermediate filament protein, alpha): (TS28, RNA in situ) PMID:7720210; (TS27, RNA in situ) PMID:7720210
- Inka2: (TS28, knock-in reporter) PMID:36301793
- Inpp5f: (TS28, RNA in situ) PMID:21424340
- Insm2: (TS28, immunohistochemistry) PMID:21343251
- Ippk: (TS28, knock-in reporter) PMID:15939868
- Jph3: (TS28, RNA in situ) PMID:14559359
- Jph4: (TS28, RNA in situ) PMID:14559359
- Kantr: (TS28, knock-in reporter) PMID:26034286
- Kcnh2: (TS28, RNA in situ) PMID:14643686
- Kcnh7: (TS28, RNA in situ) PMID:14643686
- Kcnip1: (TS28, RNA in situ) PMID:16112838
- Kcnip2: (TS28, RNA in situ) PMID:16112838
- Kcnip3: (TS28, RNA in situ) PMID:16112838
- Kcnip4: (TS28, RNA in situ) PMID:16112838
- Kcnq2: (TS28, RNA in situ) PMID:9666519
- Kctd13: (TS28, knock-in reporter) PMID:29088697
- Kdm4b: (TS28, RNA in situ) PMID:27023172
- Kirrel1: (TS28, immunohistochemistry) PMID:16874800
- Kirrel3: (TS28, immunohistochemistry) PMID:16874800
- Kitl: (TS26, RNA in situ) PMID:15147765
- Kndc1: (TS28, immunohistochemistry) PMID:17984326
- L1cam: (TS28, RNA in situ) PMID:10103075
- Lhx2: (TS28, RNA in situ) PMID:10330499
- Lhx6: (TS28, knock-in reporter) PMID:22710612
- Lingo1: (TS28, immunohistochemistry) PMID:18186492; (TS27, immunohistochemistry) PMID:18186492
- Lmnb1: (TS26, immunohistochemistry) PMID:38981622
- Lmo1: (TS28, RNA in situ) PMID:24952961
- Lncenc1: (TS28, knock-in reporter) PMID:26034286
- Lpar2: (TS28, immunohistochemistry) PMID:30847983
- Lpar4: (TS27, immunohistochemistry) PMID:41411209; (TS28, immunohistochemistry) PMID:41411209
- Lrrc14: (TS28, RNA in situ) PMID:19720120
- Lsamp (limbic system-associated membrane protein): (TS27, RNA in situ) PMID:34599206; (TS28, RNA in situ) PMID:34599206
- Ly6h: (TS28, RNA in situ) PMID:16236524
- Lypd1: (TS28, RNA in situ) PMID:16236524
- Macrod2: (TS27, immunohistochemistry) PMID:30227424; (TS28, immunohistochemistry) PMID:30227424
- Maged1: (TS28, RNA in situ) PMID:12204258
- Malat1: (TS28, RNA in situ) PMID:22718948
- Manf (mesencephalic astrocyte-derived neurotrophic factor): (TS28, immunohistochemistry) PMID:18718866; (TS28, RNA in situ) PMID:18718866
- Map2: (TS27, immunohistochemistry) PMID:31712124; (TS28, immunohistochemistry) PMID:10380922; 3 more
- Map2k4: (TS28, immunohistochemistry) PMID:10095085; (TS28, RNA in situ) PMID:10095085
- Mapk4: (TS28, RNA in situ) PMID:20956558
- Mapt: (TS28, RT-PCR) PMID:35606145
- Mbd5: (TS28, knock-in reporter) PMID:25001218
- Mbnl2: (TS28, immunohistochemistry) PMID:35606145
- Mecp2: (TS27, RNA in situ) PMID:15780747
- Med1: (TS28, RNA in situ) PMID:12270043
- Megf9: (TS28, immunohistochemistry) PMID:16981854
- Mirlet7d (microRNA let7d): (TS27, RNA in situ) PMID:31653921
- Mocs2: (TS28, knock-in reporter) PMID:27138983
- Mrtfa: (TS28, immunohistochemistry) PMID:16945101
- Msi2: (TS28, immunohistochemistry) PMID:11588182
- Mtmr2: (TS28, RNA in situ) PMID:12045210
- Myt1l: (TS28, immunohistochemistry) PMID:18186492
- Ncan: (TS28, RNA in situ) PMID:21353194
- Ncs1: (TS28, RNA in situ) PMID:9030700
- Ndel1: (TS28, immunohistochemistry) PMID:11163260
- Nedd8: (TS28, RNA in situ) PMID:25581363
- Nefh: (TS28, immunohistochemistry) PMID:31142229
- Nefl: (TS27, RNA in situ) PMID:7720210
- Nek6: (TS28, RNA in situ) PMID:11744387
- Neo1: (TS28, RNA in situ) PMID:23457482
- Neto1: (TS28, RNA in situ) PMID:15464227; (TS26, RNA in situ) PMID:15464227
- Neto2: (TS28, RNA in situ) PMID:15464227; (TS26, RNA in situ) PMID:15464227
- Neurod6: (TS27, RNA in situ) PMID:11683995
- Nexmif: (TS28, RNA in situ) PMID:22531377
- Nkx3-1: (TS26, RNA in situ) PMID:10729342
- Nme1: (TS28, immunohistochemistry) PMID:17033939
- Nmt1: (TS28, knock-in reporter) PMID:15753093
- Npas2: (TS28, RNA in situ) PMID:9012850
- Npc1: (TS28, RNA in situ) PMID:10936208
- Npy1r: (TS28, RNA in situ) PMID:9722158
- Npy2r: (TS28, RNA in situ) PMID:9722158
- Npy5r: (TS28, RNA in situ) PMID:9722158
- Nr2c2: (TS28, RNA in situ) PMID:9006963
- Nsdhl: (TS28, immunohistochemistry) PMID:19631568
- Ntm: (TS27, RNA in situ) PMID:34599206; (TS28, RNA in situ) PMID:34599206
- Omg: (TS28, immunohistochemistry) PMID:19892785
- Opcml: (TS28, RNA in situ) PMID:34599206; (TS27, RNA in situ) PMID:34599206
- Otud6b: (TS28, knock-in reporter) PMID:28343629
- Pafah1b1 (platelet-activating factor acetylhydrolase, isoform 1b, subunit 1): (TS28, RNA in situ) PMID:22522921
- Pantr2: (TS28, knock-in reporter) PMID:26034286
- Pcdh7: (TS28, RNA in situ) PMID:29548751
- Pcdha10: (TS28, RNA in situ) PMID:9655502
- Pcdha11: (TS28, RNA in situ) PMID:9655502
- Pcdha12: (TS28, RNA in situ) PMID:9655502
- Pcdha4: (TS28, RNA in situ) PMID:9655502
- Pcdha5: (TS28, RNA in situ) PMID:9655502
- Pcdha6: (TS28, RNA in situ) PMID:9655502
- Pcdha7: (TS28, RNA in situ) PMID:9655502
- Pcdha9: (TS28, RNA in situ) PMID:9655502
- Pcdhb16: (TS28, immunohistochemistry) PMID:18279309
- Phc2: (TS28, RNA in situ) PMID:15580621
- Pikfyve: (TS28, RNA in situ) PMID:15018809
- Pip4k2a: (TS28, RNA in situ) PMID:15018809
- Pip4k2b: (TS28, RNA in situ) PMID:15018809
- Pip4k2c (phosphatidylinositol-5-phosphate 4-kinase, type II, gamma): (TS28, RNA in situ) PMID:15018809
- Pip5k1a: (TS28, RNA in situ) PMID:15018809
- Pip5k1b: (TS28, RNA in situ) PMID:15018809
- Pip5k1c: (TS28, RNA in situ) PMID:15018809
- Pitpnc1: (TS28, RNA in situ) PMID:12562526
- Pitpnm1: (TS28, RNA in situ) PMID:12562526
- Pitpnm2: (TS28, RNA in situ) PMID:12562526
- Pld4: (TS28, RNA in situ) PMID:21085684
- Plk1: (TS28, immunohistochemistry) PMID:36067731
- Plppr5: (TS28, immunohistochemistry) PMID:35496908
- Plxna1: (TS28, RNA in situ) PMID:11241833; (TS27, RNA in situ) PMID:11241833
- Plxna2: (TS28, RNA in situ) PMID:11241833; (TS27, RNA in situ) PMID:11241833
- Plxna3: (TS28, RNA in situ) PMID:11241833; (TS27, RNA in situ) PMID:11241833
- Plxna4: (TS27, RNA in situ) PMID:12591607
- Pmm1 (phosphomannomutase 1): (TS28, immunohistochemistry) PMID:16115222
- Pmm2 (phosphomannomutase 2): (TS28, immunohistochemistry) PMID:16115222
- Pnck: (TS28, RNA in situ) PMID:10673339; (TS26, RNA in situ) PMID:17056143
- Podxl: (TS27, RNA in situ) PMID:15661640; (TS28, RNA in situ) PMID:15661640
- Pogz: (TS28, immunohistochemistry) PMID:31430754; (TS27, immunohistochemistry) PMID:31430754
- Pou3f1: (TS26, immunohistochemistry) PMID:11744704; (TS26, RNA in situ) PMID:10729342; 2 more
- Pou3f3: (TS27, RNA in situ) PMID:11859196
- Ppfia3: (TS28, immunohistochemistry) PMID:21618221
- Ppp2r5a: (TS28, RNA in situ) PMID:15095873
- Ppp2r5b (protein phosphatase 2, regulatory subunit B', beta): (TS28, RNA in situ) PMID:15095873
- Ppp2r5c: (TS28, RNA in situ) PMID:15095873
- Ppp2r5d (protein phosphatase 2, regulatory subunit B', delta): (TS28, RNA in situ) PMID:15095873
- Ppp2r5e: (TS28, RNA in situ) PMID:15095873
- Prickle1: (TS28, RNA in situ) PMID:23420014; (TS27, RNA in situ) PMID:23420014; 1 more
- Prkaca: (TS28, RNA in situ) PMID:2619996
- Prkacb: (TS28, RNA in situ) PMID:2619996
- Prkar1a: (TS28, RNA in situ) PMID:2619996
- Prkar1b: (TS28, RNA in situ) PMID:2619996
- Prkar2a: (TS28, RNA in situ) PMID:2619996
- Prkar2b: (TS28, RNA in situ) PMID:2619996
- Prkcb: (TS28, immunohistochemistry) PMID:16414032
- Prkn: (TS28, immunohistochemistry) PMID:11675120
- Prnp: (TS28, RNA in situ) PMID:20394048
- Prss12: (TS28, RNA in situ) PMID:10095086
- Prune1: (TS28, immunohistochemistry) PMID:17033939
- Psd3 (pleckstrin and Sec7 domain containing 3): (TS28, RNA in situ) PMID:16707115
- Ptgs2os2: (TS28, knock-in reporter) PMID:26034286
- Ptprd: (TS27, RNA in situ) PMID:27026654; (TS28, immunohistochemistry) PMID:27026654
- Ptprg: (TS28, knock-in reporter) PMID:16782895
- Ptprk: (TS28, RNA in situ) PMID:9510027
- Ptpru: (TS28, RNA in situ) PMID:9510027
- Pvalb: (TS28, immunohistochemistry) PMID:37311798; (TS28, immunohistochemistry) PMID:25047565; 4 more
- Rack1: (TS28, immunohistochemistry) PMID:16414032
- Rai1: (TS28, knock-in reporter) PMID:17517686
- Rbfox1: (TS28, RNA in situ) PMID:21346316; (TS26, RNA in situ) PMID:21346316
- Rbfox3: (TS28, immunohistochemistry) PMID:24284070; (TS28, immunohistochemistry) PMID:29161354; 4 more
- Rgma: (TS28, RNA in situ) PMID:15053976; (TS28, RNA in situ) PMID:23457482
- Rgmb: (TS28, RNA in situ) PMID:15053976; (TS28, RNA in situ) PMID:23457482
- Ring1: (TS28, RNA in situ) PMID:16786585
- Robo1: (TS28, RNA in situ) PMID:24952961
- Rrp15: (TS28, RNA in situ) PMID:17163456
- Rufy3: (TS28, RNA in situ) PMID:15939374
- Ryr1: (TS28, RNA in situ) PMID:10788707; (TS27, RNA in situ) PMID:10788707
- Ryr2: (TS27, RNA in situ) PMID:10788707; (TS28, RNA in situ) PMID:10788707
- Ryr3: (TS27, RNA in situ) PMID:10788707; (TS28, RNA in situ) PMID:10788707
- Scg5: (TS28, RNA in situ) PMID:7824189
- Sebox: (TS28, RNA in situ) PMID:10922053
- Sema4f (sema domain, immunoglobulin domain (Ig), TM domain, and short cytoplasmic domain): (TS26, RNA in situ) PMID:21945643; (TS28, RNA in situ) PMID:21945643; 1 more
- Sema6c: (TS28, RNA in situ) PMID:17029982
- Sez6: (TS28, RNA in situ) PMID:12351182; (TS27, RNA in situ) PMID:12351182
- Sgk1: (TS28, RNA in situ) PMID:11335130
- Sgsm1 (small G protein signaling modulator 1): (TS28, RNA in situ) PMID:17509819
- Sh3gl1: (TS28, RNA in situ) PMID:10816441
- Sh3gl2: (TS28, RNA in situ) PMID:10816441
- Sh3gl3: (TS28, RNA in situ) PMID:10816441
- Shank3: (TS28, knock-in reporter) PMID:25852484
- Shisa9: (TS28, RNA in situ) PMID:20185686
- Sil1: (TS28, immunohistochemistry) PMID:16282978
- Six3: (TS28, RNA in situ) PMID:15973738
- Slc12a5: (TS27, RNA in situ) PMID:14648690; (TS26, RNA in situ) PMID:14648690
- Slc17a6 (solute carrier family 17 (sodium-dependent inorganic phosphate cotransporter), member 6): (TS28, RNA in situ) PMID:29786085; (TS28, RNA in situ) PMID:33408624
- Slc17a7 (solute carrier family 17 (sodium-dependent inorganic phosphate cotransporter), member 7): (TS28, immunohistochemistry) PMID:27713499; (TS28, immunohistochemistry) PMID:25047565; 3 more
- Slc1a2: (TS28, RNA in situ) PMID:8601800; (TS27, RNA in situ) PMID:8601800
- Slc1a3: (TS28, RNA in situ) PMID:8601800
- Slc25a27: (TS28, immunohistochemistry) PMID:19646951
- Slc29a4 (solute carrier family 29 (nucleoside transporters), member 4): (TS28, RNA in situ) PMID:17408864; (TS28, immunohistochemistry) PMID:17408864
- Slc30a3: (TS28, RNA in situ) PMID:12401442
- Slc32a1 (solute carrier family 32 (GABA vesicular transporter), member 1): (TS28, immunohistochemistry) PMID:29161354
- Slc8a1: (TS28, RNA in situ) PMID:11544089
- Slitrk1: (TS28, RNA in situ) PMID:19924824; (TS26, RNA in situ) PMID:19924824
- Slitrk2: (TS28, RNA in situ) PMID:19924824; (TS26, RNA in situ) PMID:19924824
- Slitrk3 (SLIT and NTRK-like family, member 3): (TS28, RNA in situ) PMID:19924824; (TS26, RNA in situ) PMID:19924824
- Slitrk4: (TS28, RNA in situ) PMID:19924824; (TS26, RNA in situ) PMID:19924824
- Slitrk5: (TS26, RNA in situ) PMID:19924824; (TS28, RNA in situ) PMID:19924824
- Slk: (TS28, immunohistochemistry) PMID:12480135
- Snx3: (TS28, RNA in situ) PMID:20817026; (TS26, RNA in situ) PMID:20817026
- Socs2: (TS27, RNA in situ) PMID:10867663; (TS28, RNA in situ) PMID:10867663
- Sorcs1: (TS28, RNA in situ) PMID:24715575; (TS28, RNA in situ) PMID:18315530
- Sorcs2: (TS27, RNA in situ) PMID:24715575; (TS28, RNA in situ) PMID:24715575
- Sorcs3 (sortilin-related VPS10 domain containing receptor 3): (TS28, RNA in situ) PMID:24715575; (TS27, RNA in situ) PMID:24715575
- Sparc: (TS27, immunohistochemistry) PMID:18366138
- Spire1: (TS28, RNA in situ) PMID:15053972
- Spon1: (TS28, RNA in situ) PMID:10409509
- Srgap1: (TS27, RNA in situ) PMID:19137586; (TS28, RNA in situ) PMID:19137586
- Srgap2 (SLIT-ROBO Rho GTPase activating protein 2): (TS27, RNA in situ) PMID:19137586; (TS28, RNA in situ) PMID:19137586
- Srgap3: (TS28, RNA in situ) PMID:19137586; (TS27, RNA in situ) PMID:19137586
- Sst: (TS28, immunohistochemistry) PMID:25047565; (TS28, immunohistochemistry) PMID:29161354; 1 more
- Stk17b: (TS28, RNA in situ) PMID:16517594
- Sts: (TS28, RNA in situ) PMID:9348204
- Stx12: (TS28, immunohistochemistry) PMID:12172780; (TS26, immunohistochemistry) PMID:12172780
- Sv2a: (TS28, western) PMID:23937191; (TS26, immunohistochemistry) PMID:23937191; 1 more
- Sv2b: (TS28, immunohistochemistry) PMID:23937191; (TS28, western) PMID:23937191
- Syngr1: (TS28, RNA in situ) PMID:9760194
- Syp: (TS27, immunohistochemistry) PMID:22822464
- Tafa1: (TS28, knock-in reporter) PMID:32123192
- Tardbp: (TS28, knock-in reporter) PMID:20040602
- Tbata: (TS28, RNA in situ) PMID:17961552; (TS27, RNA in situ) PMID:17961552; 1 more
- Tenm1: (TS28, RNA in situ) PMID:12915301; (TS28, RNA in situ) PMID:16919471
- Tenm2 (teneurin transmembrane protein 2): (TS27, RNA in situ) PMID:38713721; (TS27, RNA in situ) PMID:16919471; 2 more
- Tenm3: (TS27, RNA in situ) PMID:38713721; (TS27, RNA in situ) PMID:16919471; 2 more
- Tenm4: (TS27, RNA in situ) PMID:38713721; (TS28, RNA in situ) PMID:12915301; 1 more
- Tet2: (TS28, immunohistochemistry) PMID:26378518
- Timp2: (TS28, RNA in situ) PMID:16985004
- Tlcd4: (TS28, knock-in reporter) PMID:42087192
- Tlr9: (TS28, immunohistochemistry) PMID:22666391
- Tmeff1: (TS28, RNA in situ) PMID:11025219
- Tmem132d: (TS28, RNA in situ) PMID:35690356
- Tmem35a: (TS28, immunohistochemistry) PMID:27170659
- Tmem50b: (TS28, RNA in situ) PMID:18541381
- Tmlhe: (TS28, RNA in situ) PMID:17408883
- Tmod1: (TS28, immunohistochemistry) PMID:12799133
- Tmod2: (TS28, knock-in reporter) PMID:12799133
- Tnfaip1: (TS28, immunohistochemistry) PMID:24737445
- Tnfrsf19: (TS27, RNA in situ) PMID:12763585
- Tnk2: (TS27, RNA in situ) PMID:16750431; (TS28, immunohistochemistry) PMID:16052498; 2 more
- Tnmd: (TS28, RNA in situ) PMID:11357195
- Traf4: (TS28, RNA in situ) PMID:9507120
- Trim9: (TS28, immunohistochemistry) PMID:27147649
- Trpc4: (TS28, immunohistochemistry) PMID:17345099; (TS28, RNA in situ) PMID:17345099; 1 more
- Trpv4: (TS26, RNA in situ) PMID:25637662; (TS28, RNA in situ) PMID:25637662
- Tspan5: (TS27, RNA in situ) PMID:11472858; (TS28, RNA in situ) PMID:11472858
- Tspyl2: (TS28, immunohistochemistry) PMID:16374801; (TS28, immunohistochemistry) PMID:21576927
- Tuba8: (TS26, RNA in situ) PMID:19896110; (TS27, RNA in situ) PMID:19896110
- Tubb3: (TS28, immunohistochemistry) PMID:17033939
- Ube2m: (TS28, RNA in situ) PMID:25581363; (TS28, knock-in reporter) PMID:25581363
- Ulk4: (TS28, immunohistochemistry) PMID:24284070
- Unc5a: (TS28, RNA in situ) PMID:23457482
- Unc5b: (TS28, RNA in situ) PMID:23457482
- Unc5c: (TS28, RNA in situ) PMID:23457482
- Unc5d: (TS28, RNA in situ) PMID:23457482
- Usp8: (TS28, immunohistochemistry) PMID:20633544; (TS27, immunohistochemistry) PMID:20633544
- Vdac1: (TS28, immunohistochemistry) PMID:19646951
- Vezt: (TS28, immunohistochemistry) PMID:20188128
- Vps35: (TS28, knock-in reporter) PMID:23259059
- Vsnl1: (TS27, immunohistochemistry) PMID:31712124
- Wac: (TS28, immunohistochemistry) PMID:37402055
- Wdr45: (TS28, immunohistochemistry) PMID:34799629; (TS27, immunohistochemistry) PMID:34799629
- Wfs1: (TS27, RNA in situ) PMID:24694561; (TS28, RNA in situ) PMID:24694561
- Wiz: (TS28, RNA in situ) PMID:9795207
- Wnk1: (TS28, RNA in situ) PMID:23451271
- Zbtb20: (TS27, immunohistochemistry) PMID:11744704; (TS27, RNA in situ) PMID:11744704; 1 more
- Zdhhc2: (TS28, RNA in situ) PMID:21862448
- Zfp2: (TS28, RNA in situ) PMID:3409867
- Zfp462: (TS26, RNA in situ) PMID:17207666

Further genes annotated to more specific terms (95):
Cntnap5c Fzd9 Pcdhb19 Bdnf Brpf1 Gpr12 Cntn2 Dlg4 Tcf12 B3galt1 Cdh7 Cask Pantr1 Cdh20 Ophn1 Cntn5 Ern1 Cdh18 Ctnnd2 Pou2f2 Cdh6 Coro1c Pcdhb15 Lrrtm2 Aplp1
Ccnd1 Trim2 Plp1 Arhgap39 Nrp2 Sox11 Gjc2 Neurog3 Pdgfa Cdh9 Dscam Pcdhb3 Nfia Cdh24 Mapk3 Ncstn Nwd1 Zfat B4galt2 Dab1 Tnfrsf17 Serpinb6a Sox4 Rtn4r Rtn4rl2
Ank3 Igsf21 Pcdhb Prmt8 Fam3c B4galt5 Fibcd1 Pde11a Cdh22 Mapk1 Dagla Ctnnb1 Ppt1 Mapk8ip3 Cd164 Cbx5 Herc2 Lrrk2 Dscaml1 Nxf7 Lrrtm1 Kit Dpysl2 Trerf1 Tnfsf13
Cdh19 Rspo1 Septin1 Cilk1 Kmt5b Dixdc1 Mef2d Mpp4 Mef2a Pcna Crybb2 Pcdhb22 Acsl4 Arhgap15 Draxin Rtn4rl1 Cdh8 Cdh11 Flrt3 Eml4
